# APOA5

Organism: Homo sapiens
Source: miEAA, miRTarBase mature

microRNAs (11):
- hsa-miR-1470
- hsa-miR-3162-3p
- hsa-miR-3620-3p
- hsa-miR-4469
- hsa-miR-4667-3p
- hsa-miR-4780
- hsa-miR-4790-3p
- hsa-miR-485-5p
- hsa-miR-6784-3p
- hsa-miR-6862-3p
- hsa-miR-6865-3p
